prenyltransferase activity
Homo sapiens, Harmonizome dataset GO Molecular Function Annotations 2025

Catalysis of the transfer of a prenyl group from one compound (donor) to another (acceptor). (Gene Ontology, GO_0004659)

Link: http://amigo.geneontology.org/amigo/term/GO:0004659
Set type: molecular function
Association: gene-molecular function associations from curated gene annotations
Measurement: association by literature curation

Genes (8):
COQ2, COX10, DHDDS, FDFT1, NUS1, PDSS1, PDSS2, UBIAD1
